DANG
Homo sapiens, Harmonizome dataset DepMap CRISPR Gene Dependency

Pancreatic Adenocarcinoma cell line (Cancer Dependency Map)

Link: https://depmap.org/portal/cell_line/ACH-000243
Set type: cell line
Association: gene-cell line associations by sensitivity of cell line to gene knockdown
Measurement: relative cell proliferation

Genes (314):
GRK5, SOX7, ARPC5L, ARHGAP10, RALGAPB, GORASP2, ESRP1, FITM2, ABI1, ETFDH, METTL22, MAN2A1, RESF1, INO80C, MGAT5, FOXA2, GPBP1, TNS4, WIPF2, USP25, FBXW7, TRIM33, DNAJC24, GH2, CKAP2L,
TXNIP, ZNF500, KCTD5, MCPH1, IFRD1, MSN, DPH5, POU6F2, MYO9B, BMAL2, SUPT3H, EPS15, URGCP, NF2, POC5, DHX29, CACNB1, MYL7, TBC1D20, RBM26, SEPTIN11, GARIN1B, MON2, DNAAF5, XKR6,
PRMT9, FNIP2, VASP, SC5D, ZBTB40, RBFOX1, UBE2R2, TBC1D8, BCAP31, SEPTIN6, DDHD1, TM4SF1, RAB35, GJD3, JKAMP, SMURF2, CREBBP, PPME1, RAPGEFL1, LRRC3C, XPO6, CYLD, RPUSD2, EXOC4, TMEM186,
RAB32, RAB18, HSPA13, ZNF507, SPRR4, WNT8A, OR2W1, ZKSCAN1, PUM2, CYB5R4, PTPRA, LAMTOR1, MACO1, FBXO28, CMTM5, B3GNT3, PIP4K2B, ACTR5, CCNT2, DNAI7, OR10G2, USP15, MAP3K19, OR5K1, CCP110,
SLC16A6, APOBEC3A, CNOT10, EPHB4, MLEC, DTNB, RELCH, HMOX1, METTL8, PQBP1, MLLT6, FAM20A, IST1, ABHD17B, KAT14, DHX40, GRK2, PGAP3, MIEN1, IL20, ACTR3C, NR1D1, CISD3, SMIM15, TAF3,
FAM169A, TIAL1, RAB21, KIF22, MED25, TMCO6, UACA, RTKN, DRC1, TNFRSF19, MED16, LASP1, USP14, FAM20B, TRAPPC13, SAFB, ANP32B, OR1J4, CFHR3, CSHL1, KCNK13, HSP90AB1, PTPN12, FBXO11, VPS39,
TRIP13, BLM, ZSCAN5A, PCGF2, PPP1R1B, WRAP53, EFCAB3, TM9SF3, MGAT2, EIF3K, SLC7A8, ZNF98, SPIN1, ATRNL1, PROSER1, BTN3A1, PRR29, PRAMEF1, EBF4, RBM33, ANKRD52, SUB1, OR5P3, GON4L, ALDH3A2,
LEP, GSDMA, RBBP7, DET1, MLX, PLXDC1, OR6C1, WDR13, PPP2R2A, EIF3L, ZNF486, KIF2A, MARK2, ZFX, HSDL2, DPH2, RMND5A, SEPTIN2, LIN54, CYB5D1, CCDC138, B3GNT7, CNOT11, OR6C76, TENT4B,
DPH6, WASHC2A, RANBP9, PRKCA, WASF2, TRAPPC2L, BRK1, ELMOD2, PTPN20, COP1, PSMB11, ARHGAP23, VPS35L, RAPGEF4, YTHDF2, MAEA, SLC35G5, PAXIP1, OR7C1, VNN1, TDP2, UBN1, WASL, TADA1, ZBTB2,
TMEM60, SSX3, POLR3D, CEP112, SUCO, EPHA2, TAS2R19, IDE, ELMO1, CCDC32, KIR2DL1, POLR2M, IQCN, BEND5, HSBP1, PRAMEF4, WAPL, MRC2, SMARCD1, PLVAP, LCMT1, ARPC2, N4BP1, RRAGC, PPP4R1,
ELAVL1, ERI1, ZNF93, TAF13, EIF4E2, PRDX3, SEPTIN12, OR5D18, RALGAPA1, ZFP90, CSDE1, CHCHD5, KLHL3, SLC7A1, GID8, SNRPA, P2RY4, DHRS4L2, GYPC, TBC1D5, FBXO47, RARA, STRBP, TMEM165, PPP6C,
SAR1A, HSD3B2, TM9SF1, CYFIP1, FIS1, POC1A, ARF6, OR2AT4, PAGR1, INO80E, INTS10, OR5H15, KRTAP20-1, ZNF511, EEPD1, PRAMEF11, ZWILCH, UNC45A, CNOT2, USP17L13, CEP95, TSSK4, ARID1A, GATAD2A, NACA2,
EDC3, ZNF714, ERBB2, ANO8, TAT, CCDC190, KIF20B, SMYD5, CEP15, USP17L10, NEURL4, OR51I1, PNPO, INMT
